N-ethylmaleimide CTD 00005942
Homo sapiens, Enrichr library DSigDB

Set type: genes related to a drug: targets, kinase assay hits, perturbation signatures and literature links
Resource: http://tanlab.ucdenver.edu/DSigDB/DSigDBv1.0/

Genes (18):
HOXB13, CFTR, SLC12A5, MAPK1, GMNN, GAD2, GAD1, SP1, STK33, HSD11B2, THPO, ABCC1, DUSP23, EHMT2, APEX1, ANXA2, SENP2, MT3
